Organism: Homo sapiens
Source: ChEA3 tissue library, ovary
Content: genes co-expressed with the factor in samples of this tissue

Co-expressed genes (300):
SPATA31D5P OR4A4P OR5G5P OR9M1P OR5D13 RP11-755J8.1 RP11-566K19.8 OR5BB1P FAM90A24 TRIM53AP TRIM48 MROH2B OR4A15 OR4C46 RGPD3 POTEB3 CNTNAP4 OR4C15 RP11-358N4.6 OR2T5 AC073464.11 OR4K17 CT47A12 ANKRD20A8P CASP12
MBD3L5 TRIM53BP TRIM49D1 MCF2 OR2T3 RP11-667F9.1 TAS2R16 ANKRD20A17P OR9I3P BP-2189O9.2 OR4K4P MUC7 OR4A16 OR5D16 ASAH2 OR5K4 RGPD4 PTPN20 AC093642.5 OR52A4P OR10W1 RP4-614C10.4 MROH9 OR5AK2 RP11-51L5.3
RP11-45D17.1 OR5L2 MGAT4D POTEC UBTFL3 RP11-144A16.3 OR5D17P NPSR1 MGAM2 TMIGD1 CARD17P RP11-368M16.3 OR8D1 ZNG1F CA10 RGPD1 AC079355.1 POTEG NBPF25P CC2D2B OR9I1 RP11-72M10.2 RP11-96F8.1 RRH AC068279.3
KRABD5P1 OR5B21 GOLGA6L6 ADGRG4 FAM90A15 SLC9B1P3 POTEH OR52N1 TEX28 MBD3L3 CR848007.2 TRIM49D2 LRTM3 POTEB2 DEFB105B OR4P4 MORC1 OR13C5 SLC9B1P4 LPA OR4D8P TRIM77 FAM106A UGT2B11 UBTFL2
ANKRD20A3P SPATA31D4 GSTA12P OR10K1 RP11-626K17.5 NBPF12 OR4S2 IGKV2-26 ANKFN1 OR10G6 FAM90A23 OR14C36 ANKRD20A4P OR6K3 AL031601.5 PRAMEF11 TRIM64FP POTEJ FRMD7 SLC35F4 TRIM64B ASIC5 TNNI3K ANKRD20A1 SMG1P4
CTBP2P1 LRRC37A4P ZNF658 TRAV14DV4 OR4K5 KRTAP21-2 PDE6C DNAH8 SP140 GRXCR1 SLC9B1P2 AGAP4 REXO1L6P TPTE2 DEFB128 RP11-294C11.11 SULT1C3 BX072566.1 RP11-403I13.4 OOSP1 SPMIP7 MUC17 RP11-1378G18.1 NBPF9 OR4C7P
OR8U1 BMS1P2 CNTNAP3 FBXO47 SLC9C1 ZNF72BP NF1P1 AC104389.32 OR10K2 RP11-313I2.10 OR8K1 CASP1P2 GSTA6P GYPB DPPA3P2 CH17-13I23.1 OR10A4 SPDYE15 RP4-614C10.3 RGPD8 OR9K2 OR52B4 OR2M1P REG1B UBE2Q2P1
RGPD5 AMY2A AMBN RP11-294C11.1 MYH15 SLC17A6 SPATA31A1 OR4A47 TACR3 ELAVL4 PPIP5K1 HNRNPA3P4 NXPE4 OR8I2 ANKRD30A CUBNP1 NXPH1 NBPF10 OR13C2 DEFB109A UBTFL1 PARGP1 OR10J4 PPP1R3A ADAM7
NBPF6 OR4Q3 DEFB108D OR2M3 OR4F7P CUBNP3 HFM1 NME8 MTCO3P23 SLC9C2 BCLAF1P2 AC006548.19 OR4F3 UGT2B28 HYDIN ADH5P4 UGT2B25P OR5B17 OR4D11 RP11-294C11.8 NF1P2 ENAM OR10J1 IL22 CSN2
RP11-294C11.7 OR5M4P SPATA31D3 TRIM51 OR4D10 MYO1H TRIM64DP AMYP1 PLSCR5 SLC26A5 OR52E6 ZPBP OR2T2 CT55 OR6K4P TRIM51G FADS2B OR6C2 SLCO6A1 GUCY2F ANKRD20A9P GNAT3 NXF2B KRTAP19-1 IGKV2D-26
RP11-294C11.9 SLFN14 TMCO5A PRAMEF25 CNTNAP5 RP11-527L4.9 LRIT3 OR52D1 OR5AQ1P SLC25A31 OR5G1P HEPHL1 OR4K11P PPIAL4E KLHL1 AC079395.1 ATP13A5 OR5M1 OR51D1 SDR16C6P CTC-471J1.10 OR1L4 HYDIN2 TSBP1 CALCR
LIPI FAM106DP TRIM51BP RTL4 ANKRD31 GOLGA8DP RP11-513D4.1 SPATA31A6 CDH12P2 TMEM225 OR1N2 OR4F2P UGT2B24P UBTFL6 RFX6 BMS1P15 OR10J3 RP11-526D8.7 OR5B2 OR6C4 SPATA31A3 RP11-754I20.1 OR12D1 LRP1B SMR3A

Transcription factor: FOXD4L4 (forkhead box D4 like 4)
